# MARK2

Organism: Homo sapiens
Source: Enrichr library KEA 2015
Set type: substrates of a kinase
Resource: http://amp.pharm.mssm.edu/Enrichr

Genes (12):
MAPT, HDAC5, MARK2, PARD3, CRTC2, RNF41, BAIAP2, HDAC4, HDAC7, ARHGEF2, UTRN, RAB11FIP2
